Organism: Rattus norvegicus
Source: Alliance of Genome Resources disease annotations
Evidence codes: IEA electronic annotation

Associated genes (1):
- Sos1 (SOS Ras/Rac guanine nucleotide exchange factor 1): implicated via orthology, IEA based on SOS1 (Hsa)

Disease: gingival fibromatosis 1
A gingival fibromatosis that has material basis in heterozygous mutation in the SOS1 gene on chromosome 2p22.
Identifier: DOID:0070771
Synonyms: GGF1; GINGF; GINGF1; gingival fibromatosis, type 1; hereditary gingival fibromatosis 1; HGF
Parent terms: is a autosomal dominant disease; is a gingival fibromatosis
